# adrenomedullin receptor binding (GO:0031700)

Organism: Homo sapiens
Source: miEAA, GO Annotations indirect mature

microRNAs (77):
hsa-miR-379-3p, hsa-miR-329-5p, hsa-miR-654-5p, hsa-miR-500b-3p, hsa-miR-6509-5p, hsa-miR-541-3p, hsa-miR-4495, hsa-miR-338-5p, hsa-miR-4465, hsa-miR-3120-3p, hsa-miR-6780a-3p, hsa-miR-26a-5p, hsa-miR-660-5p, hsa-miR-4670-3p, hsa-miR-4666a-3p, hsa-miR-342-5p, hsa-miR-548c-3p, hsa-miR-4464, hsa-miR-26b-5p, hsa-miR-6886-3p, hsa-miR-524-5p, hsa-miR-520d-5p, hsa-miR-2277-3p, hsa-miR-6819-5p, hsa-miR-4664-5p,
hsa-miR-6884-5p, hsa-miR-6881-3p, hsa-miR-5087, hsa-miR-573, hsa-miR-485-5p, hsa-miR-655-3p, hsa-miR-6769b-5p, hsa-miR-302f, hsa-miR-6747-5p, hsa-miR-3188, hsa-miR-29b-2-5p, hsa-miR-877-3p, hsa-miR-1297, hsa-miR-2467-5p, hsa-miR-7850-5p, hsa-miR-127-5p, hsa-miR-3613-3p, hsa-miR-3174, hsa-miR-938, hsa-miR-3924, hsa-miR-126-3p, hsa-miR-633, hsa-miR-6742-5p, hsa-miR-3121-3p, hsa-miR-92a-2-5p,
hsa-miR-125b-5p, hsa-miR-1238-3p, hsa-miR-921, hsa-miR-6769a-5p, hsa-miR-380-3p, hsa-miR-365a-3p, hsa-miR-382-5p, hsa-miR-6812-5p, hsa-miR-3616-5p, hsa-miR-3975, hsa-miR-7111-3p, hsa-miR-3978, hsa-miR-4748, hsa-miR-544a, hsa-miR-5697, hsa-miR-3662, hsa-miR-411-3p, hsa-miR-4456, hsa-miR-365b-3p, hsa-miR-4316, hsa-miR-6737-5p, hsa-miR-4462, hsa-miR-670-3p, hsa-miR-374c-5p, hsa-miR-4651,
hsa-miR-608, hsa-miR-3140-3p
